viable (part 27 of 28)
Candida albicans SC5314, Candida Genome Database phenotype annotations

The ability to grow under standard growth conditions. For S. cerevisiae, this means that visible colonies are formed from single cells on complete glucose medium (YPD) plates at 30 deg C under normal atmospheric conditions.

Identifier: APO:0000113
Parent terms: is a essentiality
Child terms with annotated genes: viable (caspofungin) (8); viable (L-lysine) (1); viable (fluconazole) (1); viable (adenine) (1)
Aspect: observable

Genes whose perturbation gives this phenotype, continued:
- RRP9: null, heterozygous diploid, large-scale survey PMID:17604452
- GPH1: null, heterozygous diploid, large-scale survey PMID:17604452; null, haploid, large-scale survey, synthetic complete medium (SDC), 30 deg PMID:30377286
- HIR3: null, haploid, large-scale survey, synthetic complete medium (SDC), 30 deg PMID:30377286; null, heterozygous diploid, large-scale survey PMID:17604452; null, homozygous diploid, systematic mutation set PMID:20141603
- MLC1: null, heterozygous diploid, large-scale survey PMID:17604452
- CAALFM_C402210WA: null, heterozygous diploid, large-scale survey PMID:17604452; null, homozygous diploid, systematic mutation set PMID:20543849; null, haploid, large-scale survey, synthetic complete medium (SDC), 30 deg PMID:30377286
- CAALFM_CR01250CA: null, haploid, large-scale survey, synthetic complete medium (SDC), 30 deg PMID:30377286
- HEM1: null, heterozygous diploid, large-scale survey PMID:17604452; null, homozygous diploid, classical genetics PMID:15893902; null, heterozygous diploid, classical genetics PMID:15893902
- RPN6: null, heterozygous diploid, large-scale survey PMID:17604452
- C5_03570W_A: repressible, homozygous diploid, large-scale survey, under repressive conditions PMID:34764269; null, haploid, large-scale survey, synthetic complete medium (SDC), 30 deg PMID:30377286
- CAALFM_C108630WA: repressible, homozygous diploid, large-scale survey, under repressive conditions PMID:34764269
- RNA1: null, heterozygous diploid, large-scale survey PMID:17604452
- CAALFM_CR00310CA: null, haploid, large-scale survey, synthetic complete medium (SDC), 30 deg PMID:30377286
- CAALFM_C303020WA: null, haploid, large-scale survey, synthetic complete medium (SDC), 30 deg PMID:30377286
- HFL1: null, homozygous diploid, classical genetics PMID:24450762; null, haploid, large-scale survey, synthetic complete medium (SDC), 30 deg PMID:30377286
- SRD1: null, haploid, large-scale survey, synthetic complete medium (SDC), 30 deg PMID:30377286; null, homozygous diploid, systematic mutation set PMID:14663094; null, homozygous diploid, systematic mutation set PMID:20543849
- DNF3: null, haploid, large-scale survey, synthetic complete medium (SDC), 30 deg PMID:30377286
- CAALFM_C204780WA: null, heterozygous diploid, large-scale survey PMID:17604452; null, haploid, large-scale survey, synthetic complete medium (SDC), 30 deg PMID:30377286
- DCK1: null, homozygous diploid, systematic mutation set PMID:20543849; null, haploid, large-scale survey, synthetic complete medium (SDC), 30 deg PMID:30377286; null, homozygous diploid, classical genetics PMID:18579689; 1 more
- CAALFM_C103170CA: null, haploid, large-scale survey, synthetic complete medium (SDC), 30 deg PMID:30377286; null, homozygous diploid, systematic mutation set PMID:14663094
- LRP1: null, haploid, large-scale survey, synthetic complete medium (SDC), 30 deg PMID:30377286; null, homozygous diploid, classical genetics PMID:42157077
- TVP18: null, heterozygous diploid, large-scale survey PMID:17604452; null, haploid, large-scale survey, synthetic complete medium (SDC), 30 deg PMID:30377286; null, homozygous diploid, systematic mutation set PMID:20543849
- PET127: null, heterozygous diploid, large-scale survey PMID:17604452; null, haploid, large-scale survey, synthetic complete medium (SDC), 30 deg PMID:30377286; null, homozygous diploid, classical genetics PMID:35197365
- PRP3: null, heterozygous diploid, large-scale survey PMID:17604452
- SEF1: null, homozygous diploid, systematic mutation set PMID:15964282; null, homozygous diploid, systematic mutation set PMID:20543849; null, haploid, large-scale survey, synthetic complete medium (SDC), 30 deg PMID:30377286; 1 more
- CAALFM_C504870WA: null, haploid, large-scale survey, synthetic complete medium (SDC), 30 deg PMID:30377286
- WSC1: null, homozygous diploid, classical genetics PMID:20384695; null, homozygous diploid, classical genetics PMID:17873081; null, haploid, large-scale survey, synthetic complete medium (SDC), 30 deg PMID:30377286
- TPO5 (Tpo5p): null, heterozygous diploid, large-scale survey PMID:17604452; null, haploid, large-scale survey, synthetic complete medium (SDC), 30 deg PMID:30377286
- CAALFM_C204570WA: null, heterozygous diploid, large-scale survey PMID:17604452
- CAALFM_C503690WA: null, homozygous diploid, systematic mutation set PMID:20543849; null, haploid, large-scale survey, synthetic complete medium (SDC), 30 deg PMID:30377286
- PWP1 (rRNA-processing protein): null, heterozygous diploid, large-scale survey PMID:17604452; null, homozygous diploid, systematic mutation set PMID:20543849
- MSB2: null, heterozygous diploid, large-scale survey PMID:17604452; null, haploid, large-scale survey, synthetic complete medium (SDC), 30 deg PMID:30377286; null, homozygous diploid, classical genetics PMID:17873081; 1 more
- CAALFM_C112090CA: null, haploid, large-scale survey, synthetic complete medium (SDC), 30 deg PMID:30377286
- CAALFM_C205040CA: null, haploid, large-scale survey, synthetic complete medium (SDC), 30 deg PMID:30377286
- CAALFM_CR02430CA: null, homozygous diploid, systematic mutation set PMID:20543849; null, haploid, large-scale survey, synthetic complete medium (SDC), 30 deg PMID:30377286
- CTF8: null, haploid, large-scale survey, synthetic complete medium (SDC), 30 deg PMID:30377286
- CAALFM_C703840WA: null, haploid, large-scale survey, synthetic complete medium (SDC), 30 deg PMID:30377286
- BET2: null, heterozygous diploid, large-scale survey PMID:17604452
- VPS24 (ESCRT-III subunit protein): null, heterozygous diploid, large-scale survey PMID:17604452; null, homozygous diploid, classical genetics PMID:15371534
- CAALFM_C103950CA (uncharacterized protein): null, haploid, large-scale survey, synthetic complete medium (SDC), 30 deg PMID:30377286; repressible, homozygous diploid, large-scale survey, under repressive conditions PMID:34764269
- CAALFM_C204430WA: null, haploid, large-scale survey, synthetic complete medium (SDC), 30 deg PMID:30377286
- CAALFM_C603550CA: null, haploid, large-scale survey, synthetic complete medium (SDC), 30 deg PMID:30377286; null, heterozygous diploid, large-scale survey PMID:17604452
- CAALFM_C401710CA: repressible, homozygous diploid, large-scale survey, under repressive conditions PMID:34764269
- DAL9: null, heterozygous diploid, large-scale survey PMID:17604452
- NOP15: null, heterozygous diploid, large-scale survey PMID:17604452
- DIM1: null, heterozygous diploid, large-scale survey PMID:17604452
- LYS5: null, haploid, large-scale survey, synthetic complete medium (SDC), 30 deg PMID:30377286
- SLY41: null, heterozygous diploid, large-scale survey PMID:17604452; null, haploid, large-scale survey, synthetic complete medium (SDC), 30 deg PMID:30377286
- FBP26: null, haploid, large-scale survey, synthetic complete medium (SDC), 30 deg PMID:30377286; null, heterozygous diploid, large-scale survey PMID:17604452
- EVP1: null, haploid, large-scale survey, synthetic complete medium (SDC), 30 deg PMID:30377286; null, homozygous diploid, systematic mutation set PMID:20543849
- CAALFM_CR10500CA: null, heterozygous diploid, large-scale survey PMID:17604452; null, haploid, large-scale survey, synthetic complete medium (SDC), 30 deg PMID:30377286
- CAALFM_C106070WA: null, heterozygous diploid, large-scale survey PMID:17604452
- CAALFM_C307460WA: null, heterozygous diploid, large-scale survey PMID:17604452
- IRS4: null, homozygous diploid, classical genetics PMID:16151204; repressible, homozygous diploid, large-scale survey, under repressive conditions PMID:34764269; null, haploid, large-scale survey, synthetic complete medium (SDC), 30 deg PMID:30377286; 1 more
- CAALFM_C602140WA: null, haploid, large-scale survey, synthetic complete medium (SDC), 30 deg PMID:30377286; null, homozygous diploid, systematic mutation set PMID:20543849
- CCC1: null, homozygous diploid, classical genetics PMID:19779551; null, haploid, large-scale survey, synthetic complete medium (SDC), 30 deg PMID:30377286; null, homozygous diploid, systematic mutation set PMID:20543849
- FGR36: null, heterozygous diploid, classical genetics, heterozygous transposon insertion PMID:12773383
- CAALFM_C207650CA (uncharacterized protein): null, haploid, large-scale survey, synthetic complete medium (SDC), 30 deg PMID:30377286
- DSL1: repressible, homozygous diploid, large-scale survey, under repressive conditions PMID:34764269
- TSR1: null, heterozygous diploid, large-scale survey PMID:17604452
- DIP2 (snoRNA-binding rRNA-processing protein): null, heterozygous diploid, large-scale survey PMID:17604452
- NRM1: null, haploid, large-scale survey, synthetic complete medium (SDC), 30 deg PMID:30377286; null, homozygous diploid, classical genetics PMID:22463761
- PRS: null, heterozygous diploid, large-scale survey PMID:17604452
- CAALFM_CR07690WA: null, haploid, large-scale survey, synthetic complete medium (SDC), 30 deg PMID:30377286
- CAALFM_C112250CA: null, heterozygous diploid, large-scale survey PMID:17604452; null, haploid, large-scale survey, synthetic complete medium (SDC), 30 deg PMID:30377286
- BTA1: null, homozygous diploid, systematic mutation set PMID:20543849; null, heterozygous diploid, large-scale survey PMID:17604452; null, haploid, large-scale survey, synthetic complete medium (SDC), 30 deg PMID:30377286
- CAALFM_C114080WA: null, heterozygous diploid, large-scale survey PMID:17604452
- CAALFM_C200750WA: null, haploid, large-scale survey, synthetic complete medium (SDC), 30 deg PMID:30377286
- FBP1: null, heterozygous diploid, large-scale survey PMID:17604452; null, haploid, large-scale survey, synthetic complete medium (SDC), 30 deg PMID:30377286; null, homozygous diploid, classical genetics PMID:12702281
- DIT1: null, heterozygous diploid, large-scale survey PMID:17604452; null, haploid, large-scale survey, synthetic complete medium (SDC), 30 deg PMID:30377286
- EMC9: null, haploid, large-scale survey, synthetic complete medium (SDC), 30 deg PMID:30377286; null, homozygous diploid, systematic mutation set PMID:20543849; null, homozygous diploid, systematic mutation set PMID:14663094
- CAALFM_C500330CA: null, haploid, large-scale survey, synthetic complete medium (SDC), 30 deg PMID:30377286
- APE3 (Ape3p): null, heterozygous diploid, large-scale survey PMID:17604452; null, haploid, large-scale survey, synthetic complete medium (SDC), 30 deg PMID:30377286
- CAALFM_C111050WA: null, haploid, large-scale survey, synthetic complete medium (SDC), 30 deg PMID:30377286
- MDM36: null, haploid, large-scale survey, synthetic complete medium (SDC), 30 deg PMID:30377286
- NUE2: null, homozygous diploid, classical genetics PMID:31239372; null, haploid, large-scale survey, synthetic complete medium (SDC), 30 deg PMID:30377286
- CAALFM_C400420CA: null, haploid, large-scale survey, synthetic complete medium (SDC), 30 deg PMID:30377286; null, heterozygous diploid, large-scale survey PMID:17604452
- APR1: null, heterozygous diploid, large-scale survey PMID:17604452; null, haploid, large-scale survey, synthetic complete medium (SDC), 30 deg PMID:30377286
- CAALFM_C602960WA: null, haploid, large-scale survey, synthetic complete medium (SDC), 30 deg PMID:30377286; null, heterozygous diploid, large-scale survey PMID:17604452
- CAALFM_C113600WA: repressible, homozygous diploid, large-scale survey, under repressive conditions PMID:34764269; null, heterozygous diploid, large-scale survey PMID:17604452; null, haploid, large-scale survey, synthetic complete medium (SDC), 30 deg PMID:30377286
- FGR28: null, haploid, large-scale survey, synthetic complete medium (SDC), 30 deg PMID:30377286
- CAALFM_C503440WA: null, haploid, large-scale survey, synthetic complete medium (SDC), 30 deg PMID:30377286
- CAALFM_C202840CA: null, haploid, large-scale survey, synthetic complete medium (SDC), 30 deg PMID:30377286
- CAALFM_C703200CA (uncharacterized protein): null, haploid, large-scale survey, synthetic complete medium (SDC), 30 deg PMID:30377286
- SPT8: null, heterozygous diploid, large-scale survey PMID:17604452; null, homozygous diploid, systematic mutation set PMID:20543849
- ILV1: null, heterozygous diploid, large-scale survey PMID:17604452; null, haploid, large-scale survey, synthetic complete medium (SDC), 30 deg PMID:30377286; null, homozygous diploid, classical genetics PMID:20019084
- OPT1 (oligopeptide transporter): null, homozygous diploid, classical genetics PMID:15474295; null, heterozygous diploid, classical genetics PMID:15474295; null, heterozygous diploid, large-scale survey PMID:17604452
- CAALFM_C201680CA (uncharacterized protein): null, haploid, large-scale survey, synthetic complete medium (SDC), 30 deg PMID:30377286
- CYS4: null, heterozygous diploid, large-scale survey PMID:17604452; null, haploid, large-scale survey, synthetic complete medium (SDC), 30 deg PMID:30377286
- RIM21: null, haploid, large-scale survey, synthetic complete medium (SDC), 30 deg PMID:30377286; null, homozygous diploid, classical genetics PMID:12819929
- ERG8: null, heterozygous diploid, large-scale survey PMID:17604452
- UTP8: null, heterozygous diploid, large-scale survey PMID:17604452
- CAALFM_C500750CA: null, haploid, large-scale survey, synthetic complete medium (SDC), 30 deg PMID:30377286
- MGM1: null, homozygous diploid, classical genetics PMID:30240789; null, heterozygous diploid, large-scale survey PMID:17604452
- YPT1: dominant negative, heterozygous diploid, classical genetics PMID:11429473; null, heterozygous diploid, large-scale survey PMID:17604452
- BFR1: null, haploid, large-scale survey, synthetic complete medium (SDC), 30 deg PMID:30377286; null, heterozygous diploid, large-scale survey
- CDC23: null, heterozygous diploid, large-scale survey PMID:17604452
- CAALFM_C600120WA: null, haploid, large-scale survey, synthetic complete medium (SDC), 30 deg PMID:30377286
- TOS1: null, haploid, large-scale survey, synthetic complete medium (SDC), 30 deg PMID:30377286; null, homozygous diploid, systematic mutation set PMID:20543849
- CAALFM_CR04120CA: null, heterozygous diploid, large-scale survey PMID:17604452; null, haploid, large-scale survey, synthetic complete medium (SDC), 30 deg PMID:30377286
- CAALFM_C603600CA: null, heterozygous diploid, large-scale survey PMID:17604452; null, homozygous diploid, systematic mutation set PMID:20543849; null, haploid, large-scale survey, synthetic complete medium (SDC), 30 deg PMID:30377286
- CHO1: null, homozygous diploid, classical genetics PMID:20132453; null, heterozygous diploid, large-scale survey PMID:17604452
- CAALFM_C210860CA: repressible, homozygous diploid, large-scale survey, under repressive conditions PMID:34764269; null, heterozygous diploid, large-scale survey PMID:17604452
- CAALFM_C703370CA: null, haploid, large-scale survey, synthetic complete medium (SDC), 30 deg PMID:30377286
- GCV3: null, heterozygous diploid, large-scale survey PMID:17604452; repressible, homozygous diploid, large-scale survey, under repressive conditions PMID:34764269
- RTA2: null, homozygous diploid, classical genetics PMID:19002381; null, heterozygous diploid, classical genetics PMID:19002381; null, haploid, large-scale survey, synthetic complete medium (SDC), 30 deg PMID:30377286; 1 more
- CAALFM_C202040WA: null, haploid, large-scale survey, synthetic complete medium (SDC), 30 deg PMID:30377286
- PRS1: null, heterozygous diploid, classical genetics, no apparent phenotype PMID:9402522; null, heterozygous diploid, large-scale survey PMID:17604452
- SEP7: null, homozygous diploid, systematic mutation set PMID:20543849; null, homozygous diploid, classical genetics, no apparent phenotype PMID:12181342; repressible, homozygous diploid, large-scale survey, under repressive conditions PMID:34764269; 3 more
- UBP8: null, homozygous diploid, classical genetics PMID:35350439; null, haploid, large-scale survey, synthetic complete medium (SDC), 30 deg PMID:30377286
- CAALFM_C302120WA: null, homozygous diploid, systematic mutation set PMID:20543849; null, haploid, large-scale survey, synthetic complete medium (SDC), 30 deg PMID:30377286
- C2_01960C_A: null, haploid, large-scale survey, synthetic complete medium (SDC), 30 deg PMID:30377286
- CAALFM_C502200WA: null, haploid, large-scale survey, synthetic complete medium (SDC), 30 deg PMID:30377286
- GCD2: null, heterozygous diploid, large-scale survey PMID:17604452
- CAALFM_C103910CA (uncharacterized protein): null, haploid, large-scale survey, synthetic complete medium (SDC), 30 deg PMID:30377286
- CAALFM_C106590CA: null, heterozygous diploid, large-scale survey PMID:17604452; null, haploid, large-scale survey, synthetic complete medium (SDC), 30 deg PMID:30377286
- CAALFM_C207200WA: repressible, homozygous diploid, large-scale survey, under repressive conditions PMID:34764269; null, haploid, large-scale survey, synthetic complete medium (SDC), 30 deg PMID:30377286; null, heterozygous diploid, large-scale survey PMID:17604452
- MDE1: null, haploid, large-scale survey, synthetic complete medium (SDC), 30 deg PMID:30377286; null, heterozygous diploid, large-scale survey PMID:17604452
- CAALFM_C404240CA: null, haploid, large-scale survey, synthetic complete medium (SDC), 30 deg PMID:30377286
- CAALFM_C702960CA: null, haploid, large-scale survey, synthetic complete medium (SDC), 30 deg PMID:30377286
- REV3: null, haploid, large-scale survey, synthetic complete medium (SDC), 30 deg PMID:30377286; null, homozygous diploid, systematic mutation set PMID:14663094
- CAALFM_C301180CA: null, homozygous diploid, systematic mutation set PMID:20543849; null, heterozygous diploid, large-scale survey PMID:17604452; null, haploid, large-scale survey, synthetic complete medium (SDC), 30 deg PMID:30377286
- MAM33: null, haploid, large-scale survey, synthetic complete medium (SDC), 30 deg PMID:30377286
- CAALFM_C202580WA: null, haploid, large-scale survey, synthetic complete medium (SDC), 30 deg PMID:30377286; null, heterozygous diploid, large-scale survey PMID:17604452
- CAALFM_CR04370WA: null, homozygous diploid, classical genetics PMID:31239372
- CAALFM_C304750WA: null, haploid, large-scale survey, synthetic complete medium (SDC), 30 deg PMID:30377286
- CAALFM_C108490WA (kynureninase): null, haploid, large-scale survey, synthetic complete medium (SDC), 30 deg PMID:30377286
- CHC1: null, heterozygous diploid, large-scale survey PMID:17604452
- CAALFM_C110410WA: null, haploid, large-scale survey, synthetic complete medium (SDC), 30 deg PMID:30377286
- CAALFM_CR05640CA: null, haploid, large-scale survey, synthetic complete medium (SDC), 30 deg PMID:30377286
- ADA1: null, haploid, large-scale survey, synthetic complete medium (SDC), 30 deg PMID:30377286
- GIT1: null, homozygous diploid, classical genetics PMID:21984707; null, haploid, large-scale survey, synthetic complete medium (SDC), 30 deg PMID:30377286
- MNN43: null, haploid, large-scale survey, synthetic complete medium (SDC), 30 deg PMID:30377286
- IFG3: null, haploid, large-scale survey, synthetic complete medium (SDC), 30 deg PMID:30377286
- CAALFM_CR06230WA: null, haploid, large-scale survey, synthetic complete medium (SDC), 30 deg PMID:30377286; null, homozygous diploid, systematic mutation set PMID:20543849; null, heterozygous diploid, large-scale survey PMID:17604452; 1 more
- MRF1: null, haploid, large-scale survey, synthetic complete medium (SDC), 30 deg PMID:30377286
- CAALFM_C504410CA: null, haploid, large-scale survey, synthetic complete medium (SDC), 30 deg PMID:30377286; null, homozygous diploid, systematic mutation set PMID:15964282; null, homozygous diploid, systematic mutation set PMID:20543849; 1 more
- CAR2: null, haploid, large-scale survey, synthetic complete medium (SDC), 30 deg PMID:30377286; null, heterozygous diploid, large-scale survey PMID:17604452
- ERF1: null, heterozygous diploid, large-scale survey PMID:17604452
- EMP70: null, haploid, large-scale survey, synthetic complete medium (SDC), 30 deg PMID:30377286
- CAALFM_C105200CA: null, haploid, large-scale survey, synthetic complete medium (SDC), 30 deg PMID:30377286
- LIP1: null, homozygous diploid, systematic mutation set PMID:20543849; null, haploid, large-scale survey, synthetic complete medium (SDC), 30 deg PMID:30377286; null, heterozygous diploid, large-scale survey PMID:17604452
- PST2: null, homozygous diploid, classical genetics PMID:33468576; null, haploid, large-scale survey, synthetic complete medium (SDC), 30 deg PMID:30377286
- IFD3: null, heterozygous diploid, large-scale survey PMID:17604452; null, homozygous diploid, systematic mutation set PMID:20543849; null, haploid, large-scale survey, synthetic complete medium (SDC), 30 deg PMID:30377286
- C2_02360C_A: null, haploid, large-scale survey, synthetic complete medium (SDC), 30 deg PMID:30377286
- CAALFM_C207140WA: null, heterozygous diploid, large-scale survey PMID:17604452; null, haploid, large-scale survey, synthetic complete medium (SDC), 30 deg PMID:30377286
- CAALFM_C301420CA: null, haploid, large-scale survey, synthetic complete medium (SDC), 30 deg PMID:30377286; null, heterozygous diploid, large-scale survey PMID:17604452
- SFT1: null, haploid, large-scale survey, synthetic complete medium (SDC), 30 deg PMID:30377286; null, heterozygous diploid, large-scale survey PMID:17604452
- UTP5: null, heterozygous diploid, large-scale survey PMID:17604452
- CAALFM_C600920WA: null, haploid, large-scale survey, synthetic complete medium (SDC), 30 deg PMID:30377286; null, homozygous diploid, classical genetics PMID:17645752
- RHO1: null, heterozygous diploid, classical genetics PMID:16078083; null, heterozygous diploid, large-scale survey PMID:17604452
- ATG18: repressible, homozygous diploid, large-scale survey, under repressive conditions PMID:34764269; null, haploid, large-scale survey, synthetic complete medium (SDC), 30 deg PMID:30377286; null, homozygous diploid, classical genetics PMID:38132782
- IPK1: repressible, homozygous diploid, large-scale survey, under repressive conditions PMID:34764269; null, homozygous diploid, classical genetics PMID:37913846
- ATG9: null, homozygous diploid, classical genetics PMID:17185534; null, heterozygous diploid, large-scale survey PMID:17604452; null, haploid, large-scale survey, synthetic complete medium (SDC), 30 deg PMID:30377286
- CAALFM_C110570CA: null, haploid, large-scale survey, synthetic complete medium (SDC), 30 deg PMID:30377286; null, homozygous diploid, systematic mutation set PMID:14663094; repressible, homozygous diploid, large-scale survey, under repressive conditions PMID:34764269
- IML1: null, heterozygous diploid, large-scale survey PMID:17604452; null, haploid, large-scale survey, synthetic complete medium (SDC), 30 deg PMID:30377286; repressible, homozygous diploid, large-scale survey, under repressive conditions PMID:34764269
- PMM1 (phosphomannomutase): null, heterozygous diploid, large-scale survey PMID:17604452
- HIT1: null, homozygous diploid, classical genetics PMID:16939537; null, homozygous diploid, systematic mutation set PMID:14663094
- CAALFM_C307100CA: null, heterozygous diploid, large-scale survey PMID:17604452; null, haploid, large-scale survey, synthetic complete medium (SDC), 30 deg PMID:30377286
- CAALFM_C700430WA: null, heterozygous diploid, large-scale survey PMID:17604452; null, haploid, large-scale survey, synthetic complete medium (SDC), 30 deg PMID:30377286
- PHO8: null, homozygous diploid, classical genetics PMID:19555456; null, haploid, large-scale survey, synthetic complete medium (SDC), 30 deg PMID:30377286
- ATG17: null, haploid, large-scale survey, synthetic complete medium (SDC), 30 deg PMID:30377286; null, homozygous diploid, classical genetics PMID:38132782
- SSU72: null, heterozygous diploid, large-scale survey PMID:17604452
- MDH1-1: null, haploid, large-scale survey, synthetic complete medium (SDC), 30 deg PMID:30377286; null, heterozygous diploid, large-scale survey PMID:17604452; null, homozygous diploid, classical genetics PMID:40497710
- PGA7: null, homozygous diploid, classical genetics PMID:18765290; null, haploid, large-scale survey, synthetic complete medium (SDC), 30 deg PMID:30377286; null, homozygous diploid, systematic mutation set PMID:20543849; 1 more
- IFK2: null, haploid, large-scale survey, synthetic complete medium (SDC), 30 deg PMID:30377286; null, homozygous diploid, systematic mutation set PMID:14663094; null, heterozygous diploid, large-scale survey PMID:17604452
- CAALFM_C405580CA (uncharacterized protein): null, haploid, large-scale survey, synthetic complete medium (SDC), 30 deg PMID:30377286; null, homozygous diploid, systematic mutation set PMID:20543849; repressible, homozygous diploid, large-scale survey, under repressive conditions PMID:34764269
- CAALFM_C111080WA: null, haploid, large-scale survey, synthetic complete medium (SDC), 30 deg PMID:30377286
- DQD1: null, heterozygous diploid, large-scale survey PMID:17604452
- CAALFM_C401140CA: null, haploid, large-scale survey, synthetic complete medium (SDC), 30 deg PMID:30377286
- MNN9: null, heterozygous diploid, large-scale survey PMID:17604452; null, haploid, large-scale survey, synthetic complete medium (SDC), 30 deg PMID:30377286; null, homozygous diploid, classical genetics PMID:10601199
- PGA45: null, homozygous diploid, classical genetics PMID:18765290; null, haploid, large-scale survey, synthetic complete medium (SDC), 30 deg PMID:30377286; repressible, homozygous diploid, large-scale survey, under repressive conditions PMID:34764269; 1 more
- CAALFM_C504420WA: null, haploid, large-scale survey, synthetic complete medium (SDC), 30 deg PMID:30377286
- CHS5: null, haploid, large-scale survey, synthetic complete medium (SDC), 30 deg PMID:30377286; null, homozygous diploid, systematic mutation set PMID:20543849
- SAC6: null, homozygous diploid, classical genetics PMID:27275845; null, heterozygous diploid, large-scale survey PMID:17604452; null, haploid, large-scale survey, synthetic complete medium (SDC), 30 deg PMID:30377286
- CAALFM_C207250CA: null, haploid, large-scale survey, synthetic complete medium (SDC), 30 deg PMID:30377286; null, heterozygous diploid, large-scale survey PMID:17604452; null, homozygous diploid, systematic mutation set PMID:20543849
- CAALFM_C205380WA: null, haploid, large-scale survey, synthetic complete medium (SDC), 30 deg PMID:30377286
- MRS7: null, heterozygous diploid, large-scale survey PMID:17604452
- ORC3: null, heterozygous diploid, large-scale survey PMID:17604452
- CAALFM_C306740WA: repressible, homozygous diploid, large-scale survey, under repressive conditions PMID:34764269
- CAALFM_C209690CA (uncharacterized protein): repressible, homozygous diploid, large-scale survey, under repressive conditions PMID:34764269; null, haploid, large-scale survey, synthetic complete medium (SDC), 30 deg PMID:30377286
- CAALFM_C603780CA: null, heterozygous diploid, large-scale survey PMID:17604452; null, haploid, large-scale survey, synthetic complete medium (SDC), 30 deg PMID:30377286
- CAALFM_C701490WA: null, haploid, large-scale survey, synthetic complete medium (SDC), 30 deg PMID:30377286
- CAALFM_C203150CA: null, heterozygous diploid, large-scale survey PMID:17604452; null, haploid, large-scale survey, synthetic complete medium (SDC), 30 deg PMID:30377286
- CHS3: null, heterozygous diploid, classical genetics PMID:7479842; null, homozygous diploid, classical genetics PMID:8636047; null, haploid, large-scale survey, synthetic complete medium (SDC), 30 deg PMID:30377286; 4 more
- CAALFM_C502500CA: null, heterozygous diploid, large-scale survey PMID:17604452; null, haploid, large-scale survey, synthetic complete medium (SDC), 30 deg PMID:30377286
- FKH2: null, heterozygous diploid, classical genetics PMID:12455696; null, heterozygous diploid, large-scale survey PMID:17604452; null, homozygous diploid, classical genetics PMID:12455696
- CAALFM_C209680WA: null, heterozygous diploid, large-scale survey PMID:17604452
- CAALFM_C500790CA: null, heterozygous diploid, large-scale survey PMID:17604452
- FUN31: null, homozygous diploid, classical genetics PMID:18434592; repressible, homozygous diploid, large-scale survey, under repressive conditions PMID:34764269; null, haploid, large-scale survey, synthetic complete medium (SDC), 30 deg PMID:30377286; 2 more
- CAALFM_C504550WA: null, haploid, large-scale survey, synthetic complete medium (SDC), 30 deg PMID:30377286
- CST20: null, heterozygous diploid, large-scale survey PMID:17604452; null, heterozygous diploid, classical genetics PMID:8917572; null, homozygous diploid, classical genetics PMID:9596738; 6 more
- CAALFM_C207020CA (uncharacterized protein): null, haploid, large-scale survey, synthetic complete medium (SDC), 30 deg PMID:30377286
- CAALFM_C207710WA: null, haploid, large-scale survey, synthetic complete medium (SDC), 30 deg PMID:30377286
- CAALFM_C208900WA: null, haploid, large-scale survey, synthetic complete medium (SDC), 30 deg PMID:30377286
- FMT1: repressible, homozygous diploid, large-scale survey, under repressive conditions PMID:34764269; null, heterozygous diploid, large-scale survey PMID:17604452; null, haploid, large-scale survey, synthetic complete medium (SDC), 30 deg PMID:30377286
- CAALFM_C202540WA (uncharacterized protein): null, heterozygous diploid, large-scale survey PMID:17604452
- RNH1: null, haploid, large-scale survey, synthetic complete medium (SDC), 30 deg PMID:30377286
- AXL2: null, haploid, large-scale survey, synthetic complete medium (SDC), 30 deg PMID:30377286; null, heterozygous diploid, large-scale survey PMID:17604452; null, homozygous diploid, systematic mutation set PMID:14663094
- SLN1: null, homozygous diploid, classical genetics PMID:10572127; repressible, heterozygous diploid, large-scale survey, one allele is deleted and the other is placed under repressible Tet promoter PMID:14507372; null, haploid, large-scale survey, synthetic complete medium (SDC), 30 deg PMID:30377286; 2 more
- CAALFM_C702540WA: null, haploid, large-scale survey, synthetic complete medium (SDC), 30 deg PMID:30377286
- CAALFM_C301130CA: null, haploid, large-scale survey, synthetic complete medium (SDC), 30 deg PMID:30377286
- CAALFM_CR09840CA (uncharacterized protein): null, haploid, large-scale survey, synthetic complete medium (SDC), 30 deg PMID:30377286
- CAALFM_C101900CA: null, haploid, large-scale survey, synthetic complete medium (SDC), 30 deg PMID:30377286; null, heterozygous diploid, large-scale survey PMID:17604452
- CAALFM_C208740WA: null, haploid, large-scale survey, synthetic complete medium (SDC), 30 deg PMID:30377286
